PSMD7
Homo sapiens, Enrichr library huMAP

Set type: proteins that physically interact with the named protein or belong to its complex
Resource: http://proteincomplexes.org/

Genes (12):
PSMC2, PAAF1, PSMC3, PSMD2, PSMD13, PSMD14, PSMC1, PSMD5, PSMD12, REX1BD, PSMD4, PSMD3
